Organism: Homo sapiens
Source: MSigDB 2026.2.Hs, Human Phenotype Ontology

Members (6):
ARSL, COL9A1, COL9A2, COL9A3, EIF2AK3, MATN3

Gene set: HP_ABNORMALITY_OF_THE_EPIPHYSES_OF_THE_FEET
Abnormality of the epiphyses of the feet. Any abnormality of the epiphyses of the feet. [https://orcid.org/0000-0002-0736-9199]
Exact source: HP:0010631
